GO term: cholestenol delta-isomerase activity
Species: Macaca mulatta
Database: Gene Ontology annotations
Description: Catalysis of the reaction: 5-alpha-cholest-7-en-3-beta-ol = 5-alpha-cholest-8-en-3-beta-ol.
Identifier: GO:0047750
Synonyms: cholestenol D-isomerase activity
Parent terms: is a intramolecular oxidoreductase activity, transposing C=C bonds
Aspect: molecular function
Evidence codes: IEA electronic annotation

Genes annotated directly (3):
- EBP (EBP cholestenol delta-isomerase): enables, IEA
- EBPL (EBP like): enables, IEA
- TBC1D25 (TBC1 domain family member 25): enables, IEA
